DYRK4
Homo sapiens, Harmonizome dataset Kinase Library Serine Threonine Kinome Atlas

dual-specificity tyrosine-(Y)-phosphorylation regulated kinase 4. This gene encodes an enzyme that belongs to a conserved family of serine/threonine protein kinases. Members of this dual specificity kinase family are thought to function in the regulation of cell differentiation and proliferation, survival, and in development. Alternate splicing results in multiple transcript variants. Additional alternatively spliced transcript variants of this gene have been described, but their full-length nature is not known. [provided by RefSeq, Aug 2013] (NCBI Entrez Gene Database, 8798)

Set type: kinase
Association: substrate-kinase associations from high-thorughput phosphoproteomics data
Measurement: protein phosphorylation by PSPA

Genes (100):
SHKBP1, MEF2A, TTN, CCDC61, EZHIP, PPP1R1A, PPP1R1B, MICALL2, C1orf226, SYNPO2L, MAP7D1, MED12, SIRT6, ANKRD17, MAP3K1, NKD1, CENPI, PRDM1, SCAP, RPS6KA4, PPP2R3A, ZSCAN29, TRA2A, TRA2B, SOX18,
CROCC, SH2B2, PHLDB1, PPM1J, CASKIN1, PBRM1, SYT17, MYPN, SHROOM3, ADRB1, HR, NAIP, FLJ22184, PLEKHA5, SACK1H, YTHDC1, ZRSR2, CADPS, TBX21, GIGYF2, ARHGAP9, RERE, CENPA, PLEKHA4, TGIF1,
RLF, ZNF142, WDR4, CYS1, KDF1, BAIAP2L2, ENOX2, BICRA, AUTS2, CNOT12, GATAD2A, SCARF2, PTDSS2, USP36, NR1D1, MAP1S, SHANK1, GAS2L1, BCL3, ZFHX3, BCL2L12, MTX1, SCRIB, ZC3H12A, AHDC1,
PAGR1, VPS35, BPTF, ZNF408, SETD1A, SGIP1, ASCL2, KIF1A, KIF1B, SNX11, MNX1, ZNF318, ITPKB, TNRC18, ASAP3, SRRM1, SRRM2, SLC38A12, SPTBN1, DUSP28, HSF1, EIF4ENIF1, IRF2BP2, IRF2BP1, C16orf54
